Cholinergic neuron, Undefined
Homo sapiens, CellMarker 2.0

Cell Ontology: CL:0000108
Tissue: Undefined
Condition: normal

Marker genes (3):
- Acetylcholinesterase: company (PMID )
- Choline acetyltransferase: company (PMID )
- Vesicular acetylcholine transporter: company (PMID )
